# ligand-gated monoatomic ion channel activity

Organism: Mus musculus
Source: Gene Ontology annotations
Aspect: molecular function
Evidence codes: IBA biological aspect of ancestor; IDA direct assay; IEA electronic annotation; IMP mutant phenotype; ISO sequence orthology; ISS sequence or structural similarity

Enables the transmembrane transfer of an ion by a channel that opens when a specific ligand has been bound by the channel complex or one of its constituent parts.

Genes annotated directly (6):
- Grin1 (glutamate receptor, ionotropic, NMDA1 (zeta 1)): enables, IEA; IBA
- Clca2 (chloride channel accessory 2): enables, IDA PMID:15284223; IMP PMID:15284223
- Gabrb1 (gamma-aminobutyric acid type A receptor subunit beta 1): enables, ISS; ISO; IEA
- Chrnb1 (cholinergic receptor nicotinic beta 1 subunit): enables, ISO; IEA
- Clca4a (chloride channel accessory 4A): enables, IMP PMID:15284223
- Chrnd (cholinergic receptor, nicotinic, delta polypeptide): enables, ISO; IEA

Genes annotated directly: enables, ISO (4):
Anxa6, Chrng, P2rx2, Trpv1

Genes annotated directly: enables, IEA (19):
- Gria1 (glutamate receptor, ionotropic, AMPA1 (alpha 1))
- Gria2 (glutamate receptor, ionotropic, AMPA2 (alpha 2))
- Gria3 (glutamate receptor, ionotropic, AMPA3 (alpha 3))
- Gria4 (glutamate receptor, ionotropic, AMPA4 (alpha 4))
- Grid1 (glutamate receptor, ionotropic, delta 1)
- Grid2 (glutamate receptor, ionotropic, delta 2)
- Grik1 (glutamate receptor, ionotropic, kainate 1)
- Grik2 (glutamate receptor, ionotropic, kainate 2 (beta 2))
- Grik3 (glutamate receptor, ionotropic, kainate 3)
- Grik4 (glutamate receptor, ionotropic, kainate 4)
- Grik5 (glutamate receptor, ionotropic, kainate 5 (gamma 2))
- Grin2a (glutamate receptor, ionotropic, NMDA2A (epsilon 1))
- Grin2b (glutamate receptor, ionotropic, NMDA2B (epsilon 2))
- Grin2c (glutamate receptor, ionotropic, NMDA2C (epsilon 3))
- Grin2d (glutamate receptor, ionotropic, NMDA2D (epsilon 4))
- Grin3a (glutamate receptor ionotropic, NMDA3A)
- Grin3b (glutamate receptor, ionotropic, NMDA3B)
- Htr3a (5-hydroxytryptamine (serotonin) receptor 3A)
- Htr3b (5-hydroxytryptamine (serotonin) receptor 3B)

Further genes annotated to more specific terms (153):
Kcnk18, Clca3b, Calhm1, Chrna9, Pkd1l3, Gabrp, Asic2, Cnga2, Kcnmb4, Trpm8, Trpm2, Ryr3, Clca4b, Kcnj8, Kcnma1, Pex5l, Kcnn1, Kcnj6, Gabrd, Chrne, Best2, Glrb, Cngb3, Hcn1, Gabrg2,
Chrnb4, Gabrg1, Cftr, Chrna3, Kcnh2, Itpr2, Chrna7, Ano4, Best1, Kcnj16, Hcn4, Asic5, Cngb1, Gabrb3, Ttyh2, Scnn1b, Itpr1, Tmem38a, Kcnt1, Gabre, Pkd2, Tmem63c, Kcnmb3, Ano1, Kcnj13,
Ryr1, Hcn2, Tmem63b, P2rx3, Kcnj2, Ano9, Ano5, Tpcn1, Pacc1, Chrna4, Itpr3, Ttyh3, Aqp6, Trpc3, Kcnj15, Gabra2, Chrna1, Catsper2, Ano8, Catsper4, Gabrg3, Gabrb2, Ano10, Cnga3, Ryr2,
Mcoln1, Ano6, Kcnmb2, Catsper1, Scnn1a, Kcnj10, Kcnn3, Chrnb3, Glra3, Kcnj3, Kcnj9, Glra1, Gabrr1, Pkd2l1, Best3, Kcnh4, Chrna5, Asic3, Gabrr2, P2rx5, Trpm5, Chrna2, Gabrr3, Kcnj4, Gabra4,
Chrnb2, Slc1a7, P2rx1, Ccdc51, Kcnj11, Kcnk1, Kcnj1, Kcnn4, Aqp1, P2rx6, Clca3a2, Trpa1, Clca1, Kcnn2, Ano2, Gabra3, P2rx4, Kcnt2, Cnga1, Gabra1, Kcnh7, Tpcn2, Tmem63a, Kcnh3, Chrna10,
Clca3a1, Trpm4, Glra4, Glra2, Ano7, Kcnj5, Kcnh6, Gabra6, P2rx7, Chrm5, Kcne2, Chrna6, Asic1, Scnn1g, Slc17a7, Gabra5, Cnga4, Mcoln2, Bnip1, Mcoln3, Gabrq, Asic4, Abcc9, Nmur2, Kcnj12,
Kcnj14, Kcnmb1, Ttyh1

Identifier: GO:0015276
Parent terms: is a monoatomic ion channel activity; is a ligand-gated channel activity
Child terms with annotated genes: intracellularly ligand-gated monoatomic ion channel activity (29); extracellular ligand-gated monoatomic ion channel activity (71); cyclic nucleotide-activated monoatomic ion channel activity (11); ligand-gated monoatomic cation channel activity (126); ligand-gated monoatomic anion channel activity (52); ligand-gated monoatomic ion channel activity involved in regulation of presynaptic membrane potential (24); pH-gated monoatomic ion channel activity (7)
